Organism: Homo sapiens
Source: Enrichr library HuBMAP ASCT plus B augmented w RNAseq Coexpression
Set type: marker genes of a cell type
Resource: https://hubmapconsortium.github.io/ccf-asct-reporter/

Genes (101):
- CCR6 (C-C motif chemokine receptor 6)
- IGHG1 (immunoglobulin heavy constant gamma 1 (G1m marker))
- TNFRSF17 (TNF receptor superfamily member 17)
- CD79B (CD79b molecule)
- IGHV3-7 (immunoglobulin heavy variable 3-7)
- BEND4 (BEN domain containing 4)
- IGHGP (immunoglobulin heavy constant gamma P (non-functional))
- IGLC2 (immunoglobulin lambda constant 2)
- KCNH8 (potassium voltage-gated channel subfamily H member 8)
- BCL11A (BCL11 transcription factor A)
- CLEC17A (C-type lectin domain containing 17A)
- CR2 (complement C3d receptor 2)
- PNOC (prepronociceptin)
- IGLC3 (immunoglobulin lambda constant 3 (Kern-Oz+ marker))
- IGKV1D-8 (immunoglobulin kappa variable 1D-8)
- IGLL5 (immunoglobulin lambda like polypeptide 5)
- IGKV2D-28 (immunoglobulin kappa variable 2D-28)
- CD19 (CD19 molecule)
- NAPSB (napsin B aspartic peptidase (pseudogene))
- FCRL2 (Fc receptor like 2)
- IGHV4-59 (immunoglobulin heavy variable 4-59)
- IGHV3-48 (immunoglobulin heavy variable 3-48)
- IGHD (immunoglobulin heavy constant delta)
- IGLV3-19 (immunoglobulin lambda variable 3-19)
- IGHM (immunoglobulin heavy constant mu)
- IGLV1-44 (immunoglobulin lambda variable 1-44)
- IGHG3 (immunoglobulin heavy constant gamma 3 (G3m marker))
- CRIP3 (cysteine rich protein 3)
- BACH2 (BACH transcriptional regulator 2)
- ZCCHC18 (zinc finger CCHC-type containing 18)
- TCL1B (TCL1 family AKT coactivator B)
- IGHV3-11 (immunoglobulin heavy variable 3-11)
- IGLV1-40 (immunoglobulin lambda variable 1-40)
- BLK (BLK proto-oncogene, Src family tyrosine kinase)
- PAX5 (paired box 5)
- TNFRSF13C (TNF receptor superfamily member 13C)
- IGHV3-30 (immunoglobulin heavy variable 3-30)
- KHDRBS2 (KH RNA binding domain containing, signal transduction associated 2)
- IGKV4-1 (immunoglobulin kappa variable 4-1)
- BEND5 (BEN domain containing 5)
- IGKV1-12 (immunoglobulin kappa variable 1-12)
- IGHV5-78 (immunoglobulin heavy variable 5-78 (pseudogene))
- SSTR3 (somatostatin receptor 3)
- IGKV3-11 (immunoglobulin kappa variable 3-11)
- EPB41 (erythrocyte membrane protein band 4.1)
- IGLV5-45 (immunoglobulin lambda variable 5-45)
- LEF1 (lymphoid enhancer binding factor 1)
- LCN10 (lipocalin 10)
- KLHL14 (kelch like family member 14)
- IGHV3-49 (immunoglobulin heavy variable 3-49)
- C12orf42 (chromosome 12 open reading frame 42)
- IGKV1-5 (immunoglobulin kappa variable 1-5)
- IGKV2D-29 (immunoglobulin kappa variable 2D-29)
- IGLV6-57 (immunoglobulin lambda variable 6-57)
- IGKV1D-39 (immunoglobulin kappa variable 1D-39)
- IGKV1-8 (immunoglobulin kappa variable 1-8)
- SPOCK2 (SPARC (osteonectin), cwcv and kazal like domains proteoglycan 2)
- IGLC1 (immunoglobulin lambda constant 1)
- CD79A (CD79a molecule)
- ATP8A1 (ATPase phospholipid transporting 8A1)
- IGLV7-46 (immunoglobulin lambda variable 7-46)
- IGLV1-47 (immunoglobulin lambda variable 1-47)
- SLAIN1 (SLAIN family member 1)
- DGKK (diacylglycerol kinase kappa)
- IGKV2-24 (immunoglobulin kappa variable 2-24)
- IGHV3-15 (immunoglobulin heavy variable 3-15)
- IGLV3-21 (immunoglobulin lambda variable 3-21)
- LOC100996671 (uncharacterized LOC100996671)
- IGLV7-43 (immunoglobulin lambda variable 7-43)
- NELL2 (neural EGFL like 2)
- IGHV5-51 (immunoglobulin heavy variable 5-51)
- FAM117B (family with sequence similarity 117 member B)
- IGKV3-20 (immunoglobulin kappa variable 3-20)
- CPNE5 (copine 5)
- VPREB3 (V-set pre-B cell surrogate light chain 3)
- HLA-DOA (major histocompatibility complex, class II, DO alpha)
- IGHV1-18 (immunoglobulin heavy variable 1-18)
- IGHV3-23 (immunoglobulin heavy variable 3-23)
- IGLV3-1 (immunoglobulin lambda variable 3-1)
- IGHG2 (immunoglobulin heavy constant gamma 2 (G2m marker))
- FCRL3 (Fc receptor like 3)
- IGHV3-21 (immunoglobulin heavy variable 3-21)
- DTX1 (deltex E3 ubiquitin ligase 1)
- IGKV1-16 (immunoglobulin kappa variable 1-16)
- MS4A1 (membrane spanning 4-domains A1)
- IGKC (immunoglobulin kappa constant)
- IGKV5-2 (immunoglobulin kappa variable 5-2)
- IGKV2-30 (immunoglobulin kappa variable 2-30)
- SIT1 (signaling threshold regulating transmembrane adaptor 1)
- IGHV1-69-2 (immunoglobulin heavy variable 1-69-2)
- CYFIP2 (cytoplasmic FMR1 interacting protein 2)
- GLT1D1 (glycosyltransferase 1 domain containing 1)
- IGKV3-15 (immunoglobulin kappa variable 3-15)
- FCRL1 (Fc receptor like 1)
- IGHV3-33 (immunoglobulin heavy variable 3-33)
- TCL1A (TCL1 family AKT coactivator A)
- IGLV8-61 (immunoglobulin lambda variable 8-61)
- TNFRSF13B (TNF receptor superfamily member 13B)
- PRAMENP (PRAME N-terminal like, pseudogene)
- IGKV1-27 (immunoglobulin kappa variable 1-27)
- IGHV3-53 (immunoglobulin heavy variable 3-53)

Set: Inh L5-6 Sst Pik3Cd (id:336)
